# Medpor

Organism: Homo sapiens
Source: miEAA, SM2miR mature

microRNAs (18):
hsa-let-7b-5p hsa-miR-128-3p hsa-miR-143-3p hsa-miR-148b-3p hsa-miR-152-3p hsa-miR-153-3p hsa-miR-155-5p hsa-miR-18b-5p hsa-miR-20b-5p hsa-miR-32-5p hsa-miR-337-3p hsa-miR-367-3p hsa-miR-376c-3p hsa-miR-377-3p hsa-miR-424-5p hsa-miR-515-3p hsa-miR-520d-3p hsa-miR-92a-3p
